# glycerol metabolic process

Organism: Rattus norvegicus
Source: Gene Ontology annotations
Aspect: biological process
Evidence codes: IBA biological aspect of ancestor; IEA electronic annotation; ISO sequence orthology

The chemical reactions and pathways involving glycerol, 1,2,3-propanetriol, a sweet, hygroscopic, viscous liquid, widely distributed in nature as a constituent of many lipids.

Genes annotated directly (9):
- Scp2 (sterol carrier protein 2): acts upstream of or within, ISO
- Fabp1 (fatty acid binding protein 1): acts upstream of or within, ISO
- Gykl1 (glycerol kinase-like 1): involved in, IBA
- Coq3 (coenzyme Q3 methyltransferase): involved in, IEA; ISO
- Dysf (dysferlin): acts upstream of or within, ISO | involved in, IEA
- Coq2 (coenzyme Q2, polyprenyltransferase): involved in, ISO
- Angptl3 (angiopoietin-like 3): involved in, IEA; ISO
- Gk (glycerol kinase): acts upstream of or within, ISO | involved in, IBA; ISO
- Myof (myoferlin): acts upstream of or within, ISO | involved in, IEA

Genes annotated directly: involved in, IEA (5):
Gdpd3 Tkfc Gdpd5 Gdpd4 Gdpd2

Further genes annotated to more specific terms (6):
- Gk2 (glycerol kinase 2)
- Gpd2 (glycerol-3-phosphate dehydrogenase 2)
- Pck1 (phosphoenolpyruvate carboxykinase 1)
- Got1 (glutamic-oxaloacetic transaminase 1)
- Pgp (phosphoglycolate phosphatase)
- Lep (leptin)

Identifier: GO:0006071
Synonyms: glycerol metabolism
Parent terms: is a carbohydrate metabolic process; is a polyol metabolic process
Child terms with annotated genes: glycerol biosynthetic process (4); glycerol catabolic process (5)
